Cell type: Mesangial cell, Fetal kidney
Species: Mus musculus
Database: CellMarker 2.0
Cell Ontology: CL:0000650
Papers: Single-cell transcriptomics reveals gene expression dynamics of human fetal kidney development. PLoS biology 2019 (PMID 30789893)
Tissue: Fetal kidney
Condition: normal

Marker genes (6):
- Acta2 (actin alpha 2, smooth muscle, aorta): experiment (PMID 30789893)
- Cd248 (CD248 antigen, endosialin): experiment (PMID 30789893)
- Cspg4 (chondroitin sulfate proteoglycan 4): experiment (PMID 30789893)
- Mcam (melanoma cell adhesion molecule): experiment (PMID 30789893)
- Pdgfrb (platelet derived growth factor receptor, beta polypeptide): experiment (PMID 30789893)
- Tpm2 (tropomyosin 2, beta): experiment (PMID 30789893)
